Organism: Rattus norvegicus
Source: Gene Ontology annotations
Aspect: biological process
Evidence codes: IEA electronic annotation; ISO sequence orthology; ISS sequence or structural similarity

Genes annotated directly (4):
- Cxcl10 (C-X-C motif chemokine ligand 10): involved in, IEA; ISO
- Fgf1 (fibroblast growth factor 1): involved in, ISS; ISO
- Adamts12 (ADAM metallopeptidase with thrombospondin type 1 motif, 12): involved in, IEA; ISO
- Foxp1 (forkhead box P1): involved in, IEA; ISO

Further genes annotated to more specific terms (4):
- Alox12 (arachidonate 12-lipoxygenase, 12S type)
- Itgax (integrin subunit alpha X)
- Mir21 (microRNA 21)
- Lcn2 (lipocalin 2)

GO term: regulation of endothelial tube morphogenesis
Any process that modulates the frequency, rate or extent of endothelial tube morphogenesis.
Identifier: GO:1901509
Parent terms: is a regulation of morphogenesis of an epithelium
Regulates: regulates endothelial tube morphogenesis
Child terms with annotated genes: positive regulation of endothelial tube morphogenesis (4)
